positive regulation of lipid localization
Caenorhabditis elegans, Gene Ontology annotations

Any process that activates or increases the frequency, rate or extent of lipid localization.

Identifier: GO:1905954
Synonyms: positive regulation of lipid localisation; up regulation of lipid localisation; up regulation of lipid localization; up-regulation of lipid localisation; up-regulation of lipid localization; upregulation of lipid localisation
Parent terms: is a positive regulation of biological process; is a regulation of lipid localization
Regulates: positively regulates lipid localization
Child terms with annotated genes: positive regulation of lipid storage (5); positive regulation of lipid transport (7)
Aspect: biological process
Evidence codes: IMP mutant phenotype

Genes annotated directly (1):
- egl-3 (Neuroendocrine convertase 2): involved in, IMP PMID:17564681

Further genes annotated to more specific terms (12):
aex-1 aex-2 aex-5 mgl-1 mgl-3 nhx-2 sbp-1 tmem-135 tpp-2 vit-6 wah-1 zmp-2
